Disease: Charcot-Marie-Tooth disease X-linked dominant 6
Species: Mus musculus
Database: Alliance of Genome Resources disease annotations
Description: A Charcot-Marie-Tooth disease X-linked that has material basis in mutation in the PDK3 gene on chromosome Xp22.
Identifier: DOID:0110207
Synonyms: CHARCOT-MARIE-TOOTH NEUROPATHY, X-LINKED DOMINANT, 6; CMT6X; CMTX6; X-linked Charcot-Marie-Tooth disease type 6
Parent terms: is a Charcot-Marie-Tooth disease type X; is a X-linked dominant disease
Evidence codes: IEA electronic annotation

Associated genes (1):
- Pdk3 (pyruvate dehydrogenase kinase, isoenzyme 3): implicated via orthology, IEA based on PDK3 (Hsa)
